Organism: Homo sapiens
Source: Harmonizome dataset Pathway Commons Protein-Protein Interactions
Set type: interacting protein
Association: protein-protein associations from low-throughput or high-throughput protein-protein interaction data
Measurement: association by data aggregation

Genes (2):
- UBC (ubiquitin C)
- NRF1 (nuclear respiratory factor 1)

Set: RDM1
RAD52 motif containing 1. This gene encodes a protein involved in the cellular response to cisplatin, a drug commonly used in chemotherapy. The protein encoded by this gene contains two motifs: a motif found in RAD52, a protein that functions in DNA double-strand breaks and homologous recombination, and an RNA recognition motif (RRM) that is not found in RAD52. The RAD52 motif region in RAD52 is important for protein function and may be involved in DNA binding or oligomerization. Alternatively spliced transcript variants encoding different isoforms have been reported. [provided by RefSeq, Jul 2008] (NCBI Entrez Gene Database, 201299)
Link: http://www.ncbi.nlm.nih.gov/gene/201299
